microRNA set: secretory granule (GO:0030141)
Species: Homo sapiens
Database: miEAA, GO Annotations indirect mature

microRNAs (570):
hsa-let-7a-5p hsa-let-7b-5p hsa-let-7c-5p hsa-let-7d-5p hsa-let-7e-5p hsa-let-7f-5p hsa-let-7g-5p hsa-let-7i-5p hsa-miR-1-3p hsa-miR-1-5p hsa-miR-101-3p hsa-miR-101-5p hsa-miR-103a-3p hsa-miR-105-5p hsa-miR-106a-5p hsa-miR-106b-5p hsa-miR-107 hsa-miR-1178-3p hsa-miR-1205 hsa-miR-122-5p hsa-miR-1224-3p hsa-miR-1226-5p hsa-miR-1228-3p hsa-miR-122b-5p hsa-miR-1236-3p
hsa-miR-1237-5p hsa-miR-124-3p hsa-miR-124-5p hsa-miR-1245a hsa-miR-1247-3p hsa-miR-1247-5p hsa-miR-1248 hsa-miR-1252-3p hsa-miR-125a-3p hsa-miR-125a-5p hsa-miR-125b-5p hsa-miR-126-3p hsa-miR-126-5p hsa-miR-1262 hsa-miR-1273h-5p hsa-miR-1277-5p hsa-miR-128-3p hsa-miR-1281 hsa-miR-1293 hsa-miR-1297 hsa-miR-1299 hsa-miR-1304-3p hsa-miR-1307-3p hsa-miR-130a-3p hsa-miR-130b-3p
hsa-miR-130b-5p hsa-miR-132-3p hsa-miR-1321 hsa-miR-1324 hsa-miR-133a-3p hsa-miR-134-5p hsa-miR-135a-3p hsa-miR-138-1-3p hsa-miR-138-2-3p hsa-miR-140-5p hsa-miR-141-3p hsa-miR-141-5p hsa-miR-143-5p hsa-miR-145-5p hsa-miR-146a-5p hsa-miR-147a hsa-miR-148a-3p hsa-miR-148b-3p hsa-miR-149-3p hsa-miR-150-5p hsa-miR-152-3p hsa-miR-155-5p hsa-miR-15a-5p hsa-miR-15b-3p hsa-miR-15b-5p
hsa-miR-16-1-3p hsa-miR-16-2-3p hsa-miR-16-5p hsa-miR-17-5p hsa-miR-181a-5p hsa-miR-181b-5p hsa-miR-181c-5p hsa-miR-181d-5p hsa-miR-182-5p hsa-miR-1825 hsa-miR-1827 hsa-miR-183-3p hsa-miR-185-5p hsa-miR-186-3p hsa-miR-186-5p hsa-miR-18a-3p hsa-miR-190a-3p hsa-miR-1910-3p hsa-miR-192-5p hsa-miR-193a-3p hsa-miR-193b-3p hsa-miR-195-3p hsa-miR-195-5p hsa-miR-197-3p hsa-miR-1976
hsa-miR-198 hsa-miR-199a-3p hsa-miR-199a-5p hsa-miR-19a-3p hsa-miR-19b-3p hsa-miR-200a-3p hsa-miR-200b-3p hsa-miR-200c-3p hsa-miR-202-3p hsa-miR-203a-3p hsa-miR-205-3p hsa-miR-205-5p hsa-miR-206 hsa-miR-20a-3p hsa-miR-20a-5p hsa-miR-20b-5p hsa-miR-21-5p hsa-miR-211-3p hsa-miR-214-3p hsa-miR-215-5p hsa-miR-218-5p hsa-miR-2276-3p hsa-miR-24-3p hsa-miR-2467-3p hsa-miR-25-3p
hsa-miR-26a-5p hsa-miR-26b-5p hsa-miR-27b-3p hsa-miR-296-3p hsa-miR-296-5p hsa-miR-297 hsa-miR-298 hsa-miR-299-3p hsa-miR-299-5p hsa-miR-29a-3p hsa-miR-29a-5p hsa-miR-29b-3p hsa-miR-29c-3p hsa-miR-301a-3p hsa-miR-301b-3p hsa-miR-302a-3p hsa-miR-302b-3p hsa-miR-302c-3p hsa-miR-302d-3p hsa-miR-302e hsa-miR-3065-5p hsa-miR-30a-3p hsa-miR-30a-5p hsa-miR-30b-3p hsa-miR-30c-1-3p
hsa-miR-30c-2-3p hsa-miR-31-3p hsa-miR-3116 hsa-miR-3118 hsa-miR-3120-5p hsa-miR-3121-3p hsa-miR-3122 hsa-miR-3126-5p hsa-miR-3135b hsa-miR-3136-5p hsa-miR-3138 hsa-miR-3149 hsa-miR-3150b-3p hsa-miR-3153 hsa-miR-3157-5p hsa-miR-3163 hsa-miR-3167 hsa-miR-3177-5p hsa-miR-3180 hsa-miR-3180-3p hsa-miR-3182 hsa-miR-3185 hsa-miR-3191-5p hsa-miR-3196 hsa-miR-3199
hsa-miR-3201 hsa-miR-320a-3p hsa-miR-320c hsa-miR-324-5p hsa-miR-328-3p hsa-miR-329-3p hsa-miR-330-3p hsa-miR-331-3p hsa-miR-335-3p hsa-miR-335-5p hsa-miR-33a-3p hsa-miR-33a-5p hsa-miR-33b-5p hsa-miR-342-3p hsa-miR-345-5p hsa-miR-34a-5p hsa-miR-34b-3p hsa-miR-3529-3p hsa-miR-3609 hsa-miR-361-5p hsa-miR-3612 hsa-miR-3613-3p hsa-miR-3614-5p hsa-miR-3616-3p hsa-miR-3616-5p
hsa-miR-362-3p hsa-miR-3622b-5p hsa-miR-363-5p hsa-miR-3646 hsa-miR-3650 hsa-miR-3652 hsa-miR-365a-3p hsa-miR-365b-3p hsa-miR-3662 hsa-miR-3664-5p hsa-miR-3665 hsa-miR-3666 hsa-miR-3668 hsa-miR-3674 hsa-miR-3689a-3p hsa-miR-3689b-3p hsa-miR-3689c hsa-miR-3689d hsa-miR-369-3p hsa-miR-371a-5p hsa-miR-371b-5p hsa-miR-372-3p hsa-miR-372-5p hsa-miR-373-3p hsa-miR-373-5p
hsa-miR-374a-5p hsa-miR-374b-3p hsa-miR-374b-5p hsa-miR-375-3p hsa-miR-377-3p hsa-miR-377-5p hsa-miR-378a-3p hsa-miR-378a-5p hsa-miR-379-3p hsa-miR-380-3p hsa-miR-383-5p hsa-miR-3907 hsa-miR-3913-5p hsa-miR-3924 hsa-miR-3929 hsa-miR-3934-3p hsa-miR-3934-5p hsa-miR-3941 hsa-miR-3960 hsa-miR-410-3p hsa-miR-411-3p hsa-miR-412-3p hsa-miR-423-3p hsa-miR-424-5p hsa-miR-4257
hsa-miR-4258 hsa-miR-4263 hsa-miR-4270 hsa-miR-4276 hsa-miR-4279 hsa-miR-4282 hsa-miR-4284 hsa-miR-4289 hsa-miR-429 hsa-miR-4295 hsa-miR-4297 hsa-miR-4302 hsa-miR-4307 hsa-miR-4311 hsa-miR-4317 hsa-miR-4418 hsa-miR-4430 hsa-miR-4439 hsa-miR-4441 hsa-miR-4447 hsa-miR-4449 hsa-miR-4450 hsa-miR-4453 hsa-miR-4455 hsa-miR-4458
hsa-miR-4465 hsa-miR-4467 hsa-miR-4472 hsa-miR-4473 hsa-miR-4476 hsa-miR-4478 hsa-miR-4480 hsa-miR-4483 hsa-miR-4484 hsa-miR-4485-5p hsa-miR-4488 hsa-miR-4495 hsa-miR-4497 hsa-miR-4500 hsa-miR-450a-1-3p hsa-miR-4510 hsa-miR-4513 hsa-miR-451b hsa-miR-4520-3p hsa-miR-4522 hsa-miR-4524a-5p hsa-miR-4524b-5p hsa-miR-4528 hsa-miR-4530 hsa-miR-4537
hsa-miR-4538 hsa-miR-454-3p hsa-miR-455-3p hsa-miR-4635 hsa-miR-4637 hsa-miR-4638-5p hsa-miR-4649-3p hsa-miR-4649-5p hsa-miR-4655-5p hsa-miR-4661-5p hsa-miR-4666a-5p hsa-miR-4671-3p hsa-miR-4671-5p hsa-miR-4676-5p hsa-miR-4691-3p hsa-miR-4697-5p hsa-miR-4699-5p hsa-miR-4701-3p hsa-miR-4704-5p hsa-miR-4709-3p hsa-miR-4716-5p hsa-miR-4719 hsa-miR-4720-5p hsa-miR-4721 hsa-miR-4722-3p
hsa-miR-4728-5p hsa-miR-4732-5p hsa-miR-4735-3p hsa-miR-4735-5p hsa-miR-4738-3p hsa-miR-4739 hsa-miR-4740-5p hsa-miR-4743-3p hsa-miR-4753-3p hsa-miR-4756-5p hsa-miR-4761-5p hsa-miR-4768-5p hsa-miR-4772-3p hsa-miR-4778-3p hsa-miR-4778-5p hsa-miR-4781-3p hsa-miR-4782-5p hsa-miR-4784 hsa-miR-4789-5p hsa-miR-4796-3p hsa-miR-4799-3p hsa-miR-485-5p hsa-miR-486-5p hsa-miR-487b-3p hsa-miR-488-3p
hsa-miR-491-5p hsa-miR-493-5p hsa-miR-495-3p hsa-miR-497-5p hsa-miR-498-5p hsa-miR-5003-3p hsa-miR-5003-5p hsa-miR-5008-5p hsa-miR-503-3p hsa-miR-503-5p hsa-miR-504-3p hsa-miR-504-5p hsa-miR-509-3-5p hsa-miR-509-5p hsa-miR-513b-5p hsa-miR-516b-5p hsa-miR-5193 hsa-miR-5197-3p hsa-miR-519a-3p hsa-miR-519b-3p hsa-miR-519c-3p hsa-miR-520a-3p hsa-miR-520b-3p hsa-miR-520c-3p hsa-miR-520d-3p
hsa-miR-520e-3p hsa-miR-520g-3p hsa-miR-520h hsa-miR-526b-5p hsa-miR-532-5p hsa-miR-539-5p hsa-miR-543 hsa-miR-544a hsa-miR-548ag hsa-miR-548ai hsa-miR-548an hsa-miR-548az-5p hsa-miR-548b-3p hsa-miR-548ba hsa-miR-548c-3p hsa-miR-548m hsa-miR-548t-5p hsa-miR-5581-5p hsa-miR-5582-3p hsa-miR-5588-5p hsa-miR-567 hsa-miR-568 hsa-miR-5680 hsa-miR-5682 hsa-miR-5683
hsa-miR-5688 hsa-miR-5692a hsa-miR-5692b hsa-miR-5692c hsa-miR-5693 hsa-miR-5694 hsa-miR-5698 hsa-miR-570-5p hsa-miR-5706 hsa-miR-573 hsa-miR-574-5p hsa-miR-575 hsa-miR-576-5p hsa-miR-578 hsa-miR-582-5p hsa-miR-598-5p hsa-miR-603 hsa-miR-607 hsa-miR-6086 hsa-miR-6127 hsa-miR-6128 hsa-miR-6129 hsa-miR-613 hsa-miR-6130 hsa-miR-6133
hsa-miR-6134 hsa-miR-616-5p hsa-miR-629-3p hsa-miR-640 hsa-miR-646 hsa-miR-648 hsa-miR-6499-3p hsa-miR-650 hsa-miR-6500-3p hsa-miR-6508-5p hsa-miR-651-5p hsa-miR-6511a-5p hsa-miR-6513-3p hsa-miR-6513-5p hsa-miR-6514-3p hsa-miR-6515-3p hsa-miR-6516-3p hsa-miR-6516-5p hsa-miR-655-5p hsa-miR-657 hsa-miR-660-3p hsa-miR-661 hsa-miR-665 hsa-miR-670-5p hsa-miR-6715b-3p
hsa-miR-6727-3p hsa-miR-6728-3p hsa-miR-6729-5p hsa-miR-6733-3p hsa-miR-6733-5p hsa-miR-6736-3p hsa-miR-6736-5p hsa-miR-6739-5p hsa-miR-6740-3p hsa-miR-6740-5p hsa-miR-6741-3p hsa-miR-6745 hsa-miR-6746-5p hsa-miR-6747-3p hsa-miR-6748-5p hsa-miR-675-3p hsa-miR-6754-3p hsa-miR-6754-5p hsa-miR-6755-5p hsa-miR-6756-5p hsa-miR-6759-5p hsa-miR-676-5p hsa-miR-6760-3p hsa-miR-6766-5p hsa-miR-6768-3p
hsa-miR-6769a-5p hsa-miR-6769b-5p hsa-miR-6771-5p hsa-miR-6776-3p hsa-miR-6777-5p hsa-miR-6778-3p hsa-miR-6779-5p hsa-miR-6780a-3p hsa-miR-6780a-5p hsa-miR-6785-5p hsa-miR-6787-3p hsa-miR-6788-5p hsa-miR-6789-3p hsa-miR-6790-3p hsa-miR-6793-5p hsa-miR-6799-5p hsa-miR-6807-5p hsa-miR-6809-3p hsa-miR-6816-5p hsa-miR-6817-3p hsa-miR-6821-3p hsa-miR-6825-5p hsa-miR-6832-5p hsa-miR-6833-3p hsa-miR-6837-3p
hsa-miR-6838-5p hsa-miR-6840-3p hsa-miR-6841-5p hsa-miR-6845-3p hsa-miR-6846-5p hsa-miR-6848-5p hsa-miR-6851-3p hsa-miR-6851-5p hsa-miR-6855-3p hsa-miR-6857-3p hsa-miR-6857-5p hsa-miR-6867-5p hsa-miR-6870-3p hsa-miR-6871-3p hsa-miR-6873-3p hsa-miR-6873-5p hsa-miR-6875-3p hsa-miR-6875-5p hsa-miR-6876-5p hsa-miR-6880-5p hsa-miR-6881-3p hsa-miR-6883-5p hsa-miR-6884-5p hsa-miR-6886-3p hsa-miR-6888-3p
hsa-miR-6889-5p hsa-miR-6890-3p hsa-miR-6894-3p hsa-miR-6895-3p hsa-miR-7-1-3p hsa-miR-7-2-3p hsa-miR-7-5p hsa-miR-7106-5p hsa-miR-7108-3p hsa-miR-7110-3p hsa-miR-7111-3p hsa-miR-7151-5p hsa-miR-7158-5p hsa-miR-7160-5p hsa-miR-718 hsa-miR-744-5p hsa-miR-764 hsa-miR-765 hsa-miR-766-5p hsa-miR-7844-5p hsa-miR-7847-3p hsa-miR-7853-5p hsa-miR-7977 hsa-miR-7978 hsa-miR-8052
hsa-miR-8067 hsa-miR-8071 hsa-miR-8072 hsa-miR-8084 hsa-miR-8485 hsa-miR-875-3p hsa-miR-876-5p hsa-miR-877-3p hsa-miR-885-5p hsa-miR-887-5p hsa-miR-889-5p hsa-miR-892b hsa-miR-9-5p hsa-miR-92a-2-5p hsa-miR-92a-3p hsa-miR-93-5p hsa-miR-942-3p hsa-miR-942-5p hsa-miR-95-5p hsa-miR-98-5p
